# RGS11 human tf ARCHS4 coexpression

Organism: Homo sapiens
Source: Enrichr library ARCHS4 TFs Coexp
Set type: genes whose expression correlates most with the named gene across public RNA-seq samples
Resource: http://amp.pharm.mssm.edu/archs4

Genes (299):
PAQR6, PRRT1, RP5-1187M17.10, JMJD7-PLA2G4B, UNC5A, QDPR, WHRN, SEPTIN5, CEND1, DNAJB2, PSD, PNMA3, PDZD4, DBNDD2, PRKCZ, APBB1, PLA2G2D, TSPAN7, SYNGR1, ADGRB2, ARHGEF4, RP11-32P22.1, PPP2R5B, ATP2B3, PPFIA4,
MXRA5Y, PRRT2, CLSTN1, CALY, SPTAN1, WBP2, DOC2B, YWHAH, MT3, IDS, CABP1, RCAN2, APLP1, KCNJ10, PKD1, HAPLN2, B3GAT1, CHRM1, PNMA8B, NPTXR, RAPGEF4, CALM1, NGEF, CALM3, SNAP91,
TTBK1, CA11, TMEM151B, ASPNAT, LYNX1, RAB3A, AGAP2, KCNC1, PCSK1N, CBLN3, RPH3A, CARNS1, CAMK2N1, ADGRL1, CAMK2B, FBXO2, MCF2L, ARHGEF25, ADCY1, SLC6A7, SPTBN4, IQSEC3, CPLX1, CHD5, RBFOX1,
PTGDS, SNPH, SCAMP5, SV2B, RP11-386I23.1, THRA, MTSS2, SYT7, CADM4, GAS7, SYN1, HAPLN4, LRTM2, MAP6D1, NDRG4, RAP1GAP, MAP3K10, NISCH, RAB6B, CHRNA6, CAMKK2, KCNQ2, TCEAL6, MOBP, MTURN,
GRIN1, FBXO41, SH3GL2, CAMK2A, NPDC1, ATP1A2, MAP1A, NYAP1, AIFM3, MAPT, SNAP25, CASKIN1, VSNL1, KCNJ9, ARHGDIG, ARNT2, AGAP3, CTNND2, CNTNAP1, MAPK8IP1, LMTK3, KIFC2, HPCAL4, PLXNB3, BRSK1,
CDK5R2, NPTX1, TMEM130, TUBB4A, CDK18, MGAT5B, LMTK1, SLC25A23, DLG4, VXN, RIMS3, GALNT17, TMEM63C, PALM, PSD2, STXBP1, RUNDC3A, AK5, KIAA0513, SLC12A5, KLC2, GABBR1, FAM163B, OPCML, KIF3C,
PLEKHB1, TMEM59L, TMEM178A, MAPK8IP2, SRCIN1, PRKAR1B, NXPH3, GHRHR, BRSK2, DLGAP1, CADM3, B4GAT1, MAG, CLIP3, LGI3, ATP6V0E2, MDGA1, SEPTIN8, GOLGA7B, OLFM1, RASGRF1, PHYHIP, SNCB, ATP1A3, TOM1L2,
MTCO3P39, MAPK8IP3, TPPP, CCDC85A, JPH3, SLC17A7, FGF1, SCN1B, MBP, CDH22, GABRA6, CNP, AC255361.1, MAPRE3, CERS1, GABRD, ATP2B2, KCNT1, GNAO1, GDI1, ACAP3, IGSF8, KIF5A, NCS1, CHN1,
TMEM151A, ASPSCR1, KCNA1, ANKRD24, SLC8A2, ABCA2, NDRG2, HCN2, MOG, PHF24, SV2A, ADAM11, CHST1, ADGRB1, KIF1A, DNAJC6, IQSEC2, KCNJ4, DAB2IP, STMN3, LCNL1, CRTC1, EPB41L1, PPP2R2C, KCNH3,
JPH4, SCD5, CERCAM, CACNG7, SLC22A17, SYP, GRM4, AC010878.3, CHRD, NRXN2, SYN2, BSN, HPCA, DAAM2, CTIF, FAM131B, SULT4A1, KCNS1, FAM219A, NUTM2F, LRRC4B, SCN2B, NFASC, STX1B, DDN,
ENHO, ATN1, CPLX2, GRIN2C, TMEM278, ARMC10, FAIM2, SPTBN2, PIP5K1C, PLEKHH1, DNM1, GPR162, B4GALNT4, KNDC1, SYT1, GABRA1, NCDN, ATP1B2, RBFOX3, TEF, GPRC5B, CNDP1, DIRAS1, ADORA1, PIANP,
ENO2, SLC6A17, STX1A, NRGN, KCNA2, NAPB, CLSTN3, PITPNM3, PSD3, TRMT9B, TAFA5, CORO2B, SPARCL1, DUSP8, SEZ6L2, GPR37L1, DIRAS2, UNC13A, SEPTIN4, SYT11, SEPTIN3, VAMP2, PACSIN1, PRR18
